# Charcot-Marie-Tooth disease type 2R

Organism: Danio rerio
Source: Alliance of Genome Resources disease annotations
Evidence codes: IEA electronic annotation

A Charcot-Marie-Tooth disease type 2 that has material basis in homozygous or compound heterozygous mutation in the TRIM2 gene on chromosome 4q.

Associated genes (2):
- trim2b (tripartite motif containing 2b): implicated via orthology, IEA based on TRIM2 (Hsa)
- trim2a (tripartite motif containing 2a): implicated via orthology, IEA based on TRIM2 (Hsa)

Identifier: DOID:0110161
Synonyms: CHARCOT-MARIE-TOOTH DISEASE, AXONAL, AUTOSOMAL RECESSIVE, TYPE 2R; Charcot-Marie-Tooth disease, axonal, type 2R; CHARCOT-MARIE-TOOTH NEUROPATHY, AXONAL, TYPE 2R; Charcot-Marie-Tooth neuropathy, type 2R; CMT2R
Parent terms: is a Charcot-Marie-Tooth disease type 2; is a autosomal recessive disease
